mannosidase activity
Candidozyma auris, Gene Ontology annotations

Catalysis of the hydrolysis of mannosyl compounds, substances containing a group derived from a cyclic form of mannose or a mannose derivative.

Identifier: GO:0015923
Parent terms: is a hydrolase activity, hydrolyzing O-glycosyl compounds
Child terms with annotated genes: alpha-mannosidase activity (6)
Aspect: molecular function
Evidence codes: IEA electronic annotation

Genes annotated directly (1):
- CJI97_001221: enables, IEA

Further genes annotated to more specific terms (5):
B9J08_001383, B9J08_002188, B9J08_003852, CJI97_001996, CJI97_003303
